PMC5932832 F3
Homo sapiens, Enrichr library PFOCR Pathways 2023

Study: PMC5932832
Set type: genes read from a pathway figure of a published paper
Resource: https://pfocr.wikipathways.org/

Genes (17):
- AGT (angiotensinogen)
- AHSG (alpha 2-HS glycoprotein)
- APCS (amyloid P component, serum)
- APOH (apolipoprotein H)
- CFB (complement factor B)
- CRP (C-reactive protein)
- F2 (coagulation factor II, thrombin)
- FGA (fibrinogen alpha chain)
- FGB (fibrinogen beta chain)
- FGG (fibrinogen gamma chain)
- FN1 (fibronectin 1)
- HAMP (hepcidin antimicrobial peptide)
- HRG (histidine rich glycoprotein)
- LBP (lipopolysaccharide binding protein)
- MBL2 (mannose binding lectin 2)
- OSM (oncostatin M)
- PLG (plasminogen)
